GO term: negative regulation of interleukin-3 production
Species: Canis lupus familiaris
Database: Gene Ontology annotations
Description: Any process that stops, prevents, or reduces the frequency, rate, or extent of interleukin-3 production.
Identifier: GO:0032712
Synonyms: down regulation of interleukin-3 production; down-regulation of interleukin-3 production; downregulation of interleukin-3 production; negative regulation of IL-3 production
Parent terms: is a negative regulation of cytokine production; is a regulation of interleukin-3 production
Regulates: negatively regulates interleukin-3 production
Aspect: biological process
Evidence codes: IEA electronic annotation

Genes annotated directly (1):
- HAVCR2 (hepatitis A virus cellular receptor 2): involved in, IEA
